ascospore wall
Nakaseomyces glabratus CBS 138, Gene Ontology annotations

The specialized cell wall of the ascospore (spore), which is the product of meiotic division. Examples of this component are found in Fungi.

Identifier: GO:0005619
Parent terms: is a fungal-type cell wall; is a spore wall
Aspect: cellular component
Evidence codes: IEA electronic annotation

Genes annotated directly (1):
- ECM33 (Ecm33p): located in, IEA
